Poly [ADP-ribose] polymerase 1 (PARP1)
Therapeutic Target Database, successful target

Gene: PARP1
Synonyms: Protein poly-ADP-ribosyltransferase PARP1; Poly[ADP-ribose] synthetase-1; Poly[ADP-ribose] synthase 1; Poly(ADP-ribose)polymerase-1; PPOL; PARP-1; NAD(+)Poly [ADP-ribose] polymerase-1 ADP-ribosyltransferase-1; NAD(+) ADP-ribosyltransferase-1; NAD(+) ADP-ribosyltransferase 1; DNA ADP-ribosyltransferase PARP1; ARTD1; ADPRT 1; ADPRT; ADP-ribosyltransferase diphtheria toxin-like 1
Class: Glycosyltransferases
EC number: EC 2.4.2.30
Function: Mainly mediates glutamate and aspartate ADP-ribosylation of target proteins: the ADP-D-ribosyl group of NAD(+) is transferred to the acceptor carboxyl group of glutamate and aspartate residues and further ADP-ribosyl groups are transferred to the 2'-position of the terminal adenosine moiety, building up a polymer with an average chain length of 20-30 units. Mediates the poly(ADP-ribosyl)ation of a number of proteins, including itself, APLF and CHFR. Also mediates serine ADP-ribosylation of target proteins following interaction with HPF1; HPF1 conferring serine specificity. Probably also catalyzes tyrosine ADP-ribosylation of target proteins following interaction with HPF1. Catalyzes the poly-ADP-ribosylation of histones in a HPF1-dependent manner. Involved in the base excision repair (BER) pathway by catalyzing the poly-ADP-ribosylation of a limited number of acceptor proteins involved in chromatin architecture and in DNA metabolism. ADP-ribosylation follows DNA damage and appears as an obligatory step in a detection/signaling pathway leading to the reparation of DNA strand breaks. In addition to base excision repair (BER) pathway, also involved in double-strand breaks (DSBs) repair: together with TIMELESS, accumulates at DNA damage sites and promotes homologous recombination repair by mediating poly-ADP-ribosylation. In addition to proteins, also able to ADP-ribosylate DNA: catalyzes ADP-ribosylation of DNA strand break termini containing terminal phosphates and a 2'-OH group in single- and double-stranded DNA, respectively. Required for PARP9 and DTX3L recruitment to DNA damage sites. PARP1-dependent PARP9-DTX3L-mediated ubiquitination promotes the rapid and specific recruitment of 53BP1/TP53BP1, UIMC1/RAP80, and BRCA1 to DNA damage sites. Acts as a regulator of transcription: positively regulates the transcription of MTUS1 and negatively regulates the transcription of MTUS2/TIP150. With EEF1A1 and TXK, forms a complex that acts as a T-helper 1 (Th1) cell-specific transcription factor and binds the promoter of IFN-gamma to directly regulate its transcription, and is thus involved importantly in Th1 cytokine production. Involved in the synthesis of ATP in the nucleus, together with NMNAT1, PARG and NUDT5. Nuclear ATP generation is required for extensive chromatin remodeling events that are energy-consuming. Poly-ADP-ribosyltransferase that mediates poly-ADP-ribosylation of proteins and plays a key role in DNA repair.

Drugs by highest clinical status
Approved: Nicotinamide (binder); KU-0058948 (inhibitor); Niraparib Tosylate (modulator)
Phase 3: Nicaraven (modulator); CC-486 (inhibitor)
Phase 2: AG140699 (inhibitor); AZD5305; PMID27841036-Compound-37 (inhibitor); Stenoparib
Phase 1/2: AMXI 5001
Phase 1: NMS-03305293
Patented: 3-oxo-2,3-dihydro-1H-indazole-4-carboxamide derivative 1 (inhibitor); Benzimidazole carboxamide derivative 1 (inhibitor); PMID27841036-Compound-33 (inhibitor); 3-oxo-2,3-dihydro-1H-indazole-4-carboxamide derivative 4 (inhibitor); Phthalazine ketone derivative 1 (inhibitor); Quinazolinedione derivative 3 (inhibitor); 4-Carboxamido-isoindolinone derivative 2 (inhibitor); 3-oxo-2,3-dihydro-1H-indazole-4-carboxamide derivative 3 (inhibitor); 7-azaindole derivative 8 (inhibitor); 3-oxo-2,3-dihydro-1H-indazole-4-carboxamide derivative 5 (inhibitor); Phthalazine ketone derivative 3 (inhibitor); Dihydropyrido phthalazinone derivative 1 (inhibitor); Phthalazine ketone derivative 2 (inhibitor); Tricyclic indole compound 13 (inhibitor); 3-phenyl isoquinolin-1(2H) derivative 2 (inhibitor); 4-Carboxamido-isoindolinone derivative 5 (inhibitor); Quinazolinedione derivative 2 (inhibitor); Quinazolinedione derivative 1 (inhibitor); Dihydropyrido phthalazinone derivative 2 (inhibitor); 3-oxo-2,3-dihydro-1H-indazole-4-carboxamide derivative 2 (inhibitor); Phthalazine derivative 3 (inhibitor); Tetra-hydro-quinoline derivative 1 (inhibitor); 4-Carboxamido-isoindolinone derivative 1 (inhibitor); 4-Carboxamido-isoindolinone derivative 3 (inhibitor); 4-Carboxamido-isoindolinone derivative 4 (inhibitor); Dihydrodiazepinocarbazolone derivative 1 (inhibitor); Tetra-cyclic pyridophthalazinone derivative 1 (inhibitor); 3-phenyl isoquinolin-1(2H) derivative 1 (inhibitor)
Preclinical: CPH-102 (inhibitor); PJ34 (inhibitor)
Terminated: NU1025 (inhibitor)
Investigative: 3-Ethynylquinoline-8-carboxamide (inhibitor); 2-(4-Amino-phenyl)-8-hydroxy-3H-quinazolin-4-one (inhibitor); N-(4-Phenylthiazol-2-yl)isonicotinamide (inhibitor); 5-Chloro-2-methyl-3H-quinazolin-4-one (inhibitor); BZ3 (inhibitor); 2-(3'-Methoxyphenyl) Benzimidazole-4-Carboxamide (inhibitor); CEP-6800 (inhibitor); ANG-2864 (inhibitor); 3-Methoxybenzamide (inhibitor); 2-Benzyl-2H-indazole-7-carboxamide (inhibitor); 5-methylpyrrolo[3,4-c]carbazole-1,3(2H,6H)-dione (inhibitor); 4-amino-1,8-naphthalimide (inhibitor); Pyrrolo[3,4-e]indole-1,3(2H,6H)-dione (inhibitor); 8-Amino-6H,11H-indeno[1,2-c]isoquinolin-5-one (inhibitor); EB-47 (inhibitor); BZ6 (inhibitor); 2-(4-methoxyphenyl)quinoline-8-carboxamide (inhibitor); 9-Amino-6H,11H-indeno[1,2-c]isoquinolin-5-one (inhibitor); (E)-N-(4-Phenylthiazol-2-yl) cinnamamide (inhibitor); ANG-2684 (inhibitor); 4-methylpyrrolo[3,4-c]carbazole-1,3(2H,6H)-dione (inhibitor); 2,3-dihydro-1H-benzo[de]isoquinolin-1-one (inhibitor); 5-amino-3,4-dihydroisoquinolin-1(2H)-one (inhibitor); KR-33889 (inhibitor); 4-(5-Morpholin-4-yl-pentyl)-2H-phthalazin-1-one (inhibitor); AG-014376 (inhibitor); 3-Hydroxy-benzamide (inhibitor); 8-Methoxy-2-phenyl-3H-quinazolin-4-one (inhibitor); Quinoline-8-carboxamide (inhibitor); 9-Fluoro-6H,11H-indeno[1,2-c]isoquinolin-5-one (inhibitor); 8-Methyl-2-(4-nitro-phenyl)-3H-quinazolin-4-one (inhibitor); 2H-Isoquinolin-1-one (inhibitor); KU-58684 (inhibitor); 2,8-Dimethyl-3H-quinazolin-4-one (inhibitor); 5-aminoisoquinolin-1(2H)-one (inhibitor); INO-1002 (inhibitor); 3-(4-aminophenyl)quinoxaline-5-carboxamide (inhibitor); 2-phenylpyrazolo-[1,5-a]pyridine-7-carboxamide (inhibitor); 4-benzylphthalazin-1(2H)-one (inhibitor); 3-Methylquinoline-8-carboxamide (inhibitor); 2-(4-Chlorophenyl)-5-Quinoxalinecarboxamide (inhibitor); 2-(4-Methoxy-phenyl)-8-methyl-3H-quinazolin-4-one (inhibitor); HYDAMTIQ (inhibitor); 8-Nitro-6H,11H-indeno[1,2-c]isoquinolin-5-one (inhibitor); PD-128763 (inhibitor); 8-Methyl-2-phenyl-3H-quinazolin-4-one (inhibitor); TI3 (inhibitor); 3-aminobenzo[c][1,5]naphthyridin-6(5H)-one (inhibitor); S-111 (inhibitor); Thieno-phenanthridin-6-one (inhibitor); 3-Morpholin-4-ylmethyl-5H-phenanthridin-6-one (inhibitor); 1,2,3,4,4a,5-hexahydrophenanthridin-6(10bH)-one (inhibitor); 8-Hydroxy-2-(4-nitro-phenyl)-3H-quinazolin-4-one (inhibitor); 2-(4-Amino-phenyl)-8-methyl-3H-quinazolin-4-one (inhibitor); 4-(4-Morpholin-4-yl-butyl)-2H-phthalazin-1-one (inhibitor); 2-phenyl-2H-benzo[d][1,2,3]triazole-4-carboxamide (inhibitor); 2-phenyl-2H-indazole-7-carboxamide (inhibitor); Carba-Nicotinamide-Adenine-Dinucleotide (inhibitor); 3-aminobenzamide (inhibitor); 3-Ethenylquinoline-8-carboxamide (inhibitor)
Investigative: 3-Phenylquinoline-8-carboxamide (inhibitor); 3-(4-methoxyphenyl)quinoxaline-5-carboxamide (inhibitor); TI4 (inhibitor); Benzo[c][1,5]naphthyridin-6(5H)-one (inhibitor); 3-(4-cyanophenyl)quinoxaline-5-carboxamide (inhibitor); 1,7,8,9-tetrahydro-1,5-diaza-trindene-4,6-dione (inhibitor); 8-Fluoro-6H,11H-indeno[1,2-c]isoquinolin-5-one (inhibitor); 8-Hydroxy-2-phenyl-3H-quinazolin-4-one (inhibitor); 8-Methoxy-2-(4-nitro-phenyl)-3H-quinazolin-4-one (inhibitor); 2-(4-Chlorophenyl)-2H-indazole-7-carboxamide (inhibitor); BPI-704001 (inhibitor); Pyrrolo[3,4-c]carbazole-1,3(2H,6H)-dione (inhibitor); 2-Methylquinoline-8-carboxamide (inhibitor); 8-Methoxy-2-methyl-3H-quinazolin-4-one (inhibitor); 3-Prop-1-ynylquinoline-8-carboxamide (inhibitor); 2-(2-Chlorophenyl)-2H-indazole-7-carboxamide (inhibitor); 2-(3-Piperidin-1-yl-propyl)-3H-quinazolin-4-one (inhibitor); 3-Ethylquinoline-8-carboxamide (inhibitor); A-620223 (inhibitor); DR2313 (inhibitor); 2-(4-Azido-phenyl)-8-methoxy-3H-quinazolin-4-one (inhibitor); 2-(3-Chlorophenyl)-2H-indazole-7-carboxamide (inhibitor); 2-(4-Hydroxy-phenyl)-8-methyl-3H-quinazolin-4-one (inhibitor); 2-ethylquinoline-8-carboxamide (inhibitor); 2-phenylquinoline-8-carboxamide (inhibitor); BZ5 (inhibitor); ME0328 (inhibitor); [2(R,S)-2-Sulfanylheptanoyl]-Phe-Ala (inhibitor); S-070 (inhibitor)
